microRNA set: Methionine salvage pathway
Species: Homo sapiens
Database: miEAA, miRPathDB Reactome mature

microRNAs (1):
hsa-miR-5693
